ZNF384
Homo sapiens, miEAA, miRTarBase mature

microRNAs (39):
hsa-miR-19a-5p hsa-miR-4485-5p hsa-miR-3180-5p hsa-miR-1303 hsa-miR-4284 hsa-miR-93-5p hsa-miR-936 hsa-miR-4653-3p hsa-miR-129-5p hsa-miR-4435 hsa-miR-199b-3p hsa-miR-193b-3p hsa-miR-1304-3p hsa-miR-3198 hsa-miR-6832-5p hsa-miR-193a-3p hsa-miR-7850-5p hsa-miR-483-5p hsa-miR-3129-5p hsa-miR-2052 hsa-miR-27b-3p hsa-miR-193b-5p hsa-miR-892b hsa-miR-222-5p hsa-miR-374a-5p
hsa-miR-27a-3p hsa-miR-6890-3p hsa-miR-4309 hsa-miR-19b-2-5p hsa-miR-1-3p hsa-miR-329-5p hsa-miR-16-5p hsa-miR-4772-3p hsa-miR-197-3p hsa-miR-3190-5p hsa-miR-155-5p hsa-miR-513a-5p hsa-miR-19b-1-5p hsa-miR-199a-3p
